# HESX1 (HESX homeobox 1)

Organism: Homo sapiens
Source: ChEA3 tissue library, urinary
Content: genes co-expressed with the factor in samples of this tissue

Co-expressed genes (300):
TIGD4, CCDC110, AC006427.2, RP11-134N8.2, AC066615.1, RP11-562I5.1, ZBBX, RP11-163G10.4, SUMO1P2, CIR1P2, CETN4P, KCTD8, HSPA8P18, METTL18, ASB17, KATNBL1P2, RLIMP2, RP11-390G14.1, MIX23P3, RP11-568K15.2, LTV1P1, TUBB4BP5, AC104772.1, RP11-218C23.1, AC008074.5,
ARL5AP3, RP3-477M7.5, RP11-478L17.1, RP11-359I18.1, RP11-13L2.1, RP11-427P5.3, TRIM60P14, RP11-598O12.1, RP4-566D2.1, AC018892.3, RP11-382D8.3, RP11-330C7.4, RP4-657E11.10, RP11-580P21.1, RP1-206D15.5, CALR4P, RP11-57B24.2, TTC39DP, FCF1P2, MTND2P29, RP11-802O23.4, NDUFB1P2, TBCAP2, RP11-431K24.2, COX6CP13,
RP11-562I5.2, DUXAP1, AK2P2, AC016577.1, LAMTOR5P1, RP11-55C6.1, RPS24P8, DPRXP1, MTND4LP13, RP11-115M14.1, MTND5P16, SLED1, WI2-2118C23.2, FCF1P8, RP11-433O3.1, HNRNPDLP2, C1GALT1C1L, CDKL2, OR2T3, PJVK, A4GNT, NPM1P39, OR2T29, RP11-142L1.3, GTF2A1L,
KLHL2P1, MRPS18AP1, WDR82P1, GDI2P2, RPL6P12, OR2T11, RPS26P15, AC016909.2, DNAJC19P7, RPL6P7, ANXA2P1, LRRIQ3, MTCO1P46, TBCAP3, MTND2P23, RP11-690I21.1, AC005539.2, AC069154.4, LRRC39, FTOP1, RP11-438F14.10, GMCL1P2, RP11-488L18.6, PTGES3P2, AC108868.3,
AC019097.7, RPL18AP7, RP11-341N2.5, RP11-311B14.1, RP11-365D23.4, LYG2, RP11-731J8.1, LRRC53, AC007919.19, TOP1P1, RP11-20I20.1, RP11-334A14.2, YBX1P3, AC097721.1, AC104651.3, RP11-182I10.2, RPS20P15, RP4-700A9.1, RP11-453E17.4, RP11-445J14.1, MTCO2P29, OR7E90P, RP11-272L13.4, ARL4AP2, TMSB4XP1,
RP11-332L8.1, AC009237.2, FTH1P20, RP11-430L17.1, CIAO2AP1, ZNF501, MYOZ2, RP11-333E13.2, TNNI3K, TAFA1, MRPS10P1, PDCD10, RP11-111H13.1, RP11-384A12.1, CTD-2165H16.3, GABRB1, GBP7, SOHLH2, RP11-296O14.1, DEFB122, RP11-4K3__A.3, MTND5P25, RP11-588L15.1, CFAP276, AC092638.1,
RP11-392O18.2, AC009948.7, HNRNPA1P39, NDUFB4P1, COPS8P2, HSPE1P25, RP11-211A18.2, CTA-253N17.1, RP11-481N16.1, HSPE1P13, AC019070.1, SPATA45, AC009302.2, GAPDHP32, RP11-77O7.1, RPL29P7, RP11-740C1.2, PDCL3P4, AC074375.1, TRAM1L1, HSPA8P19, MTND4P23, ROPN1B, GAPDHP27, GS1-304P7.2,
RP11-157F20.1, TMED10P2, CYP51A1P1, EEF1B2P7, NPY5R, RP11-420C9.1, GCA, APOBEC4, RP11-142L4.3, AC093084.1, AC006994.3, ZBTB49, TXNP6, RP11-231E6.3, RP1-134O19.3, AC006335.11, MORF4L1P1, TTC32, TMPRSS11CP, CNBP, EIF2S2P5, MTCO2P30, AC068724.1, ZCWPW2, CRIP1P3,
CBX5P1, ERICH2, RP11-50D9.4, RP11-366M4.11, RP5-966M1.7, HNRNPA1P22, FCF1P7, RP11-537E18.1, RP11-225N10.3, CFAP96, SAR1AP3, DUTP1, RP11-424I3.1, GAPDHP49, MTND2P14, PLSCR2, RP11-553N16.1, AC140076.1, RPL7P8, RP11-144C15.2, RP11-592P9.3, RP11-414C16.1, RP11-301M17.2, ATP6V0E1P2, RP11-529H22.1,
RPL6P2, OR10J5, RP11-296O14.2, NDUFAF4P3, SLC30A9, ELOCP19, RPL17P17, RP11-744O11.2, SERBP1P5, RP4-635A23.4, RP11-35D5.4, OR2AS2P, MEPE, TRIM42, MTATP6P17, VPS26AP1, RP11-386B13.1, LRRC52, CH17-13I23.1, PDC, P2RY12, RP11-551G24.2, AC074367.1, MTND4P26, RP11-629F19.1,
VPS26BP1, CDKL4, RP11-343H5.4, CFAP57, RP11-568G11.4, ZNF691, TAFA4, BANF1P4, MTATP8P1, RPL31P20, MTCO1P31, SETP12, HTR5BP, AC090960.1, EIF2S2P2, CALM2, RPL21P32, FAM218A, RP5-1056L3.3, RP11-38C17.1, NT5C3AP1, RP11-201O14.1, RP11-674I16.2, OR2T10, PABPC1P7,
UNC50, SEPTIN14P2, GAPDHP39, HNRNPA3P12, GAPDHP33, LRRC66, RP11-739N20.3, CCDC121, RPL21P40, RP11-29H23.7, MTND5P5, NAP1L4P1, RP11-386I14.3, WASF1P1, AC104058.1, PNPLA5, EEF1A1P25, HSPE1P19, MSTN, OR2T35, CEBPZ, DNAJC19P5, CATSPERE, PHOSPHO2, AC007256.5
